Insulin-like growth factor-I (IGF1)
Therapeutic Target Database, clinical trial target

Gene: IGF1
Synonyms: SomatomedinC; Somatomedin-C; Mechano growth factor; Insulin-like growth factor I; IGFI; IGF-I
Function: May be a physiological regulator of [1-14C]-2-deoxy-D-glucose (2DG) transport and glycogen synthesis in osteoblasts. Stimulates glucose transport in bone-derived osteoblastic (PyMS) cells and is effective at much lower concentrations than insulin, not only regarding glycogen and DNA synthesis but also with regard to enhancing glucose uptake. May play a role in synapse maturation. Ca(2+)-dependent exocytosis of IGF1 is required for sensory perception of smell in the olfactory bulb. Acts as a ligand for IGF1R. Binds to the alpha subunit of IGF1R, leading to the activation of the intrinsic tyrosine kinase activity which autophosphorylates tyrosine residues in the beta subunit thus initiatiating a cascade of down-stream signaling events leading to activation of the PI3K-AKT/PKB and the Ras-MAPK pathways. Binds to integrins ITGAV:ITGB3 and ITGA6:ITGB4. Its binding to integrins and subsequent ternary complex formation with integrins and IGFR1 are essential for IGF1 signaling. Induces the phosphorylation and activation of IGFR1, MAPK3/ERK1, MAPK1/ERK2 and AKT1. The insulin-like growth factors, isolated from plasma, are structurally and functionally related to insulin but have a much higher growth-promoting activity.

Drugs by highest clinical status
Phase 2: Xentuzumab
Phase 1: MEDI-573 (modulator); BI-836845 (modulator)
